Compounds and their targets, Probes & Drugs
Organism: Homo sapiens
Each line gives the genes, then the name.

NR3C1 (biochemical pActivity 8.03); PGR (biochemical pActivity 8.14) -> Glucocorticoid receptor agonist-2
NR3C1 (biochemical pActivity 8.06) -> PD091400
NR3C1 (biochemical pActivity 8.07) -> PD090357
NR3C1 (biochemical pActivity 8.0; cellular pActivity 7.85) -> GSK 9027
NR3C1 (biochemical pActivity 8.1) -> PD084601
NR3C1 (biochemical pActivity 8.1); NR3C2 (biochemical pActivity 6.8); PGR (biochemical pActivity 6.8) -> PD084165
NR3C1 (biochemical pActivity 8.15) -> PD080793
NR3C1 (biochemical pActivity 8.15); CFTR (cellular pActivity 6.4) -> CP-628006
NR3C1 (biochemical pActivity 8.1; cellular pActivity 7.77); AR (biochemical pActivity 5.03); PGR (biochemical pActivity 7.46) -> PD091380
NR3C1 (biochemical pActivity 8.22) -> PD090353
NR3C1 (biochemical pActivity 8.22); NR3C2 (biochemical pActivity 6.35); PGR (biochemical pActivity 6.26) -> PD082672
NR3C1 (biochemical pActivity 8.25) -> PD090355
NR3C1 (biochemical pActivity 8.27; cellular pActivity 6.53) -> PD091388
NR3C1 (biochemical pActivity 8.28) -> budesonide
NR3C1 (biochemical pActivity 8.41) -> PD091396
NR3C1 (biochemical pActivity 8.54; cellular pActivity 7.04) -> PD091386
NR3C1 (biochemical pActivity 8.63) -> PD090299
NR3C1 (biochemical pActivity 8.64) -> TIPREDANE
NR3C1 (biochemical pActivity 8.6; cellular pActivity 5.0) -> (R)-GSK866
NR3C1 (biochemical pActivity 8.7) -> PD129074
NR3C1 (biochemical pActivity 8.7) -> DESISOBUTYRYLCICLESONIDE
NR3C1 (biochemical pActivity 8.92); NR3C2 (biochemical pActivity 5.13) -> PD084469
NR3C1 (biochemical pActivity 8.92; cellular pActivity 8.0) -> A-348441
NR3C1 (biochemical pActivity 9.05) -> PD090297
NR3C1 (biochemical pActivity 9.62) -> ICX5609031
NR3C1 (cellular pActivity 6.43) -> PD091384
NR3C1 (cellular pActivity 6.88); PGR (biochemical pActivity 9.49; cellular pActivity 8.55) -> (S)-LG-120746
NR3C1 (cellular pActivity 7.56) -> PD082742
NR3C1 (cellular pActivity 8.51) -> NENOCORILANT
NR3C1 (covalent) -> PD138449
NR3C1 (covalent) -> PD138451
NR3C1 (covalent) -> PD138452
NR3C1 (covalent) -> PD138454
NR3C1 (inhibitor) -> KB3305
NR3C1 (inhibitor; cellular pActivity 7.8); AR (inhibitor; cellular pActivity 7.27); PGR (inhibitor, antagonist; drug target) -> LONAPRISAN
NR3C1 (modulator) -> ETIPREDNOL DICLOACETATE
NR3C1 (modulator, agonist, antagonist; biochemical pActivity 10.31; drug target); PGR (biochemical pActivity 5.75); RIPK3 (inhibitor) -> AZD-5423
NR3C1 (modulator, partial agonist; biochemical pActivity 7.1; drug target); IL6 (biochemical pActivity 7.22) -> FOSDAGROCORAT
NR3C1 (modulator, partial agonist; biochemical pActivity 8.88; cellular pActivity 8.32; drug target) -> DAGROCORAT
NR3C1 (partial agonist; biochemical pActivity 8.48) -> ORG 214007-0
